ZPLD1 (Homo sapiens): relations recorded in curated interaction databases

ZPLD1 interacts with CARMIL1 (IntAct/BioGRID) [PMID 28514442, 33961781]; CEACAM8 (IntAct/BioGRID) [PMID 28514442, 33961781]; GNPTAB (IntAct/BioGRID) [PMID 28514442, 33961781]; GNPTG (IntAct/BioGRID) [PMID 28514442]; RARG (IntAct/BioGRID) [PMID 28514442, 33961781]; RTN4 (IntAct/BioGRID) [PMID 28514442, 33961781]; SDF2L1 (IntAct/BioGRID) [PMID 28514442]; SLX9 (IntAct/BioGRID) [PMID 28514442]; STEAP2 (IntAct/BioGRID) [PMID 28514442, 33961781]; TMX1 (IntAct/BioGRID) [PMID 28514442, 33961781]; WDTC1 (BioGRID) [PMID 33961781].